Organism: Macaca mulatta
Source: Gene Ontology annotations
Aspect: biological process
Evidence codes: IBA biological aspect of ancestor; IEA electronic annotation

Genes annotated directly (2):
- NPHP3 (nephrocystin 3): involved in, IBA; IEA
- SOX4 (SRY-box transcription factor 4): involved in, IEA

Further genes annotated to more specific terms (35):
SIX1, SALL1, LRRK2, KIF26B, FGF2, CALB1, IRX3, LOC114673061, IRX2, PKD1, SIX2, HNF1B, FOXJ1, BMP4, SOX9, WNK4, PAX2, LHX1, WT1, GATA3, NOG, SMO, FOXD1, PKD2, HES5,
OSR1, GREM1, KLHL3, WNT11, IRX1, LGR4, FGF1, HS3ST3A1, PAX8, HES1

GO term: kidney morphogenesis
Morphogenesis of a kidney. A kidney is an organ that filters the blood and excretes the end products of body metabolism in the form of urine.
Identifier: GO:0060993
Parent terms: is a animal organ morphogenesis; part of kidney development
Child terms with annotated genes: metanephros morphogenesis (17); regulation of kidney size (3); nephron morphogenesis (31); pronephros morphogenesis (1)
